chronic kidney disease
Xenopus laevis, Alliance of Genome Resources disease annotations

A kidney failure that is characterized by the gradual loss of kidney function, present for a minimum of 3 months. CKD is classified based on cause, glomerular filtration rate (GFR) category (G2-G5), and albuminuria category (A1-A3).

Identifier: DOID:784
Synonyms: chronic kidney diseases; chronic kidney insufficiencies; chronic kidney insufficiency; chronic renal disease; chronic renal diseases; chronic renal failure
Parent terms: is a kidney failure
Child terms with annotated genes: end stage renal disease (102)
Evidence codes: IEA electronic annotation

Associated genes (44):
- postn.L (periostin, osteoblast specific factor L homeolog): marker via orthology, IEA based on POSTN (Hsa)
- pax2.S (paired box 2 S homeolog): marker via orthology, IEA based on PAX2 (Hsa)
- six2.S (SIX homeobox 2 S homeolog): marker via orthology, IEA based on SIX2 (Hsa)
- vwf.L (von Willebrand factor L homeolog): marker via orthology, IEA based on VWF (Hsa)
- nppa.S (natriuretic peptide A S homeolog): marker via orthology, IEA based on NPPA (Hsa)
- mthfr.S (methylenetetrahydrofolate reductase (NAD(P)H) S homeolog): implicated via orthology, IEA based on MTHFR (Hsa)
- nppb.L (natriuretic peptide B L homeolog): marker via orthology, IEA based on NPPB (Hsa)
- vcam1.S (vascular cell adhesion molecule 1 S homeolog): marker via orthology, IEA based on VCAM1 (Hsa)
- sall1.S (spalt-like transcription factor 1 S homeolog): marker via orthology, IEA based on SALL1 (Hsa)
- nppb.S (natriuretic peptide B S homeolog): marker via orthology, IEA based on NPPB (Hsa)
- synpo.S (synaptopodin S homeolog): marker via orthology, IEA based on SYNPO (Hsa)
- kl.S (klotho S homeolog): marker via orthology, IEA based on KL (Hsa)
- nppa.L (natriuretic peptide A L homeolog): marker via orthology, IEA based on NPPA (Hsa)
- akap12.S (A-kinase anchoring protein 12 S homeolog): implicated via orthology, IEA based on AKAP12 (Hsa)
- six2.L (SIX homeobox 2 L homeolog): marker via orthology, IEA based on SIX2 (Hsa)
- cpb2.S (carboxypeptidase B2 S homeolog): implicated via orthology, IEA based on CPB2 (Hsa)
- mthfr.L (methylenetetrahydrofolate reductase (NAD(P)H) L homeolog): implicated via orthology, IEA based on MTHFR (Hsa)
- sall1.L (spalt-like transcription factor 1 L homeolog): marker via orthology, IEA based on SALL1 (Hsa)
- il1b.S (interleukin 1 beta S homeolog): marker via orthology, IEA based on IL1B (Hsa)
- vcam1.L (vascular cell adhesion molecule 1 L homeolog): marker via orthology, IEA based on VCAM1 (Hsa)
- rbp4.L (retinol binding protein 4 L homeolog): marker via orthology, IEA based on RBP4 (Hsa)
- akap12.L (A-kinase anchoring protein 12 L homeolog): implicated via orthology, IEA based on AKAP12 (Hsa)
- gpx1.L (glutathione peroxidase 1 L homeolog): implicated via orthology, IEA based on GPX1 (Hsa)
- agtr1.L (angiotensin II receptor type 1 L homeolog): implicated via orthology, IEA based on AGTR1 (Hsa)
- cpb2.L (carboxypeptidase B2 L homeolog): implicated via orthology, IEA based on CPB2 (Hsa)
- apoa4.L (apolipoprotein A4 L homeolog): marker via orthology, IEA based on APOA4 (Hsa)
- wt1.S (WT1 transcription factor S homeolog): marker via orthology, IEA based on WT1 (Hsa)
- myh9.S (myosin heavy chain 9 S homeolog): implicated via orthology, IEA based on MYH9 (Hsa)
- wt1.L (WT1 transcription factor L homeolog): marker via orthology, IEA based on WT1 (Hsa)
- pax2.L (paired box 2 L homeolog): marker via orthology, IEA based on PAX2 (Hsa)
- col6a3.S (collagen type VI alpha 3 chain S homeolog): implicated via orthology, IEA based on COL6A3 (Hsa)
- il1b.L (interleukin 1 beta L homeolog): marker via orthology, IEA based on IL1B (Hsa)
- postn.S (periostin, osteoblast specific factor S homeolog): marker via orthology, IEA based on POSTN (Hsa)
- agtr1.S (angiotensin II receptor type 1 S homeolog): implicated via orthology, IEA based on AGTR1 (Hsa)
- col6a3.L (collagen type VI alpha 3 chain L homeolog): implicated via orthology, IEA based on COL6A3 (Hsa)
- myh9.L (myosin heavy chain 9 L homeolog): implicated via orthology, IEA based on MYH9 (Hsa)
- tlr9.L (toll like receptor 9 L homeolog): implicated via orthology, IEA based on TLR9 (Hsa)
- kl.L (klotho L homeolog): marker via orthology, IEA based on KL (Hsa)
- xdh.S (xanthine dehydrogenase S homeolog): implicated via orthology, IEA based on XDH (Hsa)
- rbp4.S (retinol binding protein 4 S homeolog): marker via orthology, IEA based on RBP4 (Hsa)
- synpo.L (synaptopodin L homeolog): marker via orthology, IEA based on SYNPO (Hsa)
- gpx1.S (glutathione peroxidase 1 S homeolog): implicated via orthology, IEA based on GPX1 (Hsa)
- apoa4.S (apolipoprotein A4 S homeolog): marker via orthology, IEA based on APOA4 (Hsa)
- xdh.L (xanthine dehydrogenase L homeolog): implicated via orthology, IEA based on XDH (Hsa)

Further genes annotated to more specific terms (89):
- cyp2c8.S (cytochrome P450, family 2, subfamily C, polypeptide 8, gene 1 S homeolog)
- cyp2c8.2.L (cytochrome P450, family 2, subfamily C, polypeptide 8, gene 2 L homeolog)
- cfb.S (complement factor B S homeolog)
- alb.L (albumin L homeolog)
- crp.L (C-reactive protein, pentraxin-related L homeolog)
- sell.S (selectin L S homeolog)
- nppc.L (natriuretic peptide C L homeolog)
- cd40.L (CD40 molecule, TNF receptor superfamily member 5 L homeolog)
- mmp1.S (matrix metallopeptidase 1 S homeolog)
- msc.L (musculin L homeolog)
- csf1.S (colony stimulating factor-1 S homeolog)
- cyp1a1.L (cytochrome P450 family 1 subfamily A member 1 L homeolog)
- ngf.L (nerve growth factor L homeolog)
- fgb.L (fibrinogen beta chain L homeolog)
- chga.L (chromogranin A L homeolog)
- agtr2.L (angiotensin II receptor type 2 L homeolog)
- tnfrsf1a.L (TNF receptor superfamily member 1A L homeolog)
- itgb3.L (integrin subunit beta 3 L homeolog)
- enpp1.L (ectonucleotide pyrophosphatase/phosphodiesterase 1 L homeolog)
- casr.S (calcium-sensing receptor S homeolog)
- itga8.S (integrin subunit alpha 8 S homeolog)
- col3a1.S (collagen, type III, alpha 1 (Ehlers-Danlos syndrome type IV, autosomal dominant) S homeolog)
- ace.L (angiotensin I converting enzyme L homeolog)
- mpo.S (myeloperoxidase S homeolog)
- mmp2.S (matrix metallopeptidase 2 S homeolog)
- mmp3.L (matrix metallopeptidase 3 L homeolog)
- drd2.L (dopamine receptor D2 L homeolog)
- ngf.S (nerve growth factor S homeolog)
- itga8.L (integrin subunit alpha 8 L homeolog)
- mmp1.L (matrix metallopeptidase 1 L homeolog)
- alb.S (albumin S homeolog)
- col1a1.L (collagen, type I, alpha 1 L homeolog)
- mbl2.L (mannose binding lectin 2 L homeolog)
- gsr.L (glutathione reductase L homeolog)
- hamp.L (hepcidin 1 L homeolog)
- sell.L (selectin L L homeolog)
- ctla4.L (cytotoxic T-lymphocyte associated protein 4 L homeolog)
- cyp1a1.S (cytochrome P450 family 1 subfamily A member 1 S homeolog)
- fgb.S (fibrinogen beta chain S homeolog)
- adrb2.L (adrenoceptor beta 2 L homeolog)
- apoe.S (apolipoprotein E S homeolog)
- col1a1.S (collagen, type I, alpha 1 S homeolog)
- glo1.L (glyoxalase 1 L homeolog)
- cyp2c8.L (cytochrome P450, family 2, subfamily C, polypeptide 8, gene 1 L homeolog)
- col3a1.L (collagen, type III, alpha 1 (Ehlers-Danlos syndrome type IV, autosomal dominant) L homeolog)
- zmiz1.L (zinc finger, MIZ-type containing 1 L homeolog)
- crp.2.S (C-reactive protein, pentraxin-related, gene 2 S homeolog)
- nppc.S (natriuretic peptide C S homeolog)
- msc.S (musculin S homeolog)
- gstm1.S (glutathione S-transferase mu 1 S homeolog)
- tlr2.L (toll like receptor 2 L homeolog)
- f5.L (coagulation factor V (proaccelerin, labile factor) L homeolog)
- chga.S (chromogranin A S homeolog)
- nos3.L (nitric oxide synthase 3 L homeolog)
- gckr.L (glucokinase regulator L homeolog)
- cd40lg.L (CD40 ligand (TNF superfamily, member 5, hyper-IgM syndrome) L homeolog)
- tlr2.S (toll like receptor 2 S homeolog)
- apoa1.L (apolipoprotein A-I L homeolog)
- fabp2.L (fatty acid binding protein 2 L homeolog)
- fabp2.S (fatty acid binding protein 2 S homeolog)
- bglap.S (bone gamma-carboxyglutamate protein S homeolog)
- apoa1.S (apolipoprotein A-I S homeolog)
- tnfrsf11b.S (tumor necrosis factor receptor superfamily member 11b S homeolog)
- tnfrsf1a.S (TNF receptor superfamily member 1A S homeolog)
- cfb.L (complement factor B L homeolog)
- gstt1.L (glutathione S-transferase theta 1 L homeolog)
- fn1.S (fibronectin 1 S homeolog)
- tnf.S (tumor necrosis factor S homeolog)
- pla2g7.L (phospholipase A2 group VII L homeolog)
- glo1.S (glyoxalase 1 S homeolog)
- crp.2.L (C-reactive protein, pentraxin-related, gene 2 L homeolog)
- cd40.S (CD40 molecule, TNF receptor superfamily member 5 S homeolog)
- tnfrsf11b.L (tumor necrosis factor receptor superfamily member 11b L homeolog)
- lep.S (leptin S homeolog)
- drd2.S (dopamine receptor D2 S homeolog)
- crp.4.L (C-reactive protein, pentraxin-related, gene 4 L homeolog)
- mpo.L (myeloperoxidase L homeolog)
- cd40lg.S (CD40 ligand (TNF superfamily, member 5, hyper-IgM syndrome) S homeolog)
- lep.L (leptin L homeolog)
- ctla4.S (cytotoxic T-lymphocyte associated protein 4 S homeolog)
- ucp2.S (uncoupling protein 2 (mitochondrial, proton carrier) S homeolog)
- ucp2.L (uncoupling protein 2 (mitochondrial, proton carrier) L homeolog)
- tnf.L (tumor necrosis factor L homeolog)
- rnls.L (renalase, FAD-dependent amine oxidase L homeolog)
- apoe.L (apolipoprotein E L homeolog)
- hamp.S (hepcidin 1 S homeolog)
- slc9a5.L (solute carrier family 9 member A5 L homeolog)
- fn1.L (fibronectin 1 L homeolog)
- adrb2.S (adrenoceptor beta 2 S homeolog)
